Transcription factor: CDX4 (caudal type homeobox 4)
Species: Homo sapiens
Database: ChEA3, ARCHS4 co-expression library
Content: the 300 genes whose expression follows the factor's most closely across public RNA-seq samples

Co-expressed genes (300):
MSGN1, IFITM1, GAL, GET1P1, NODAL, ZNF705D, ABHD12B, SALL4, GDF3, HMGB3, RPL39L, PSMC4, HMGN1P9, SLC25A5, EIF5A, DCPH1, GLIPR1L1, SERPINB9, SMS, SET, CRIPTO, NUDT15, NANOG, PSMB5, ZIC3,
NMRK2, TBX22, H2AZ1, PSMA2, L1TD1, LARP7, RPL18A, DCAF13, C13orf42, EEF1E1, HHLA1, CNMD, PLS3, CRYGEP, NDUFA1, TCEAL8, VRTN, SRP9, SLC39A2, SNRPE, GPR50, GLRX3, PDHB, ART5, WNT5A,
NTS, PSMD10, GSTP1, FCF1P9, SLC7A3, RAN, MRS2, RBPMS2, MAD2L1, MORF4L2, PSMA4, SC5D, HLA-DPB2, ZSCAN10, B3GNT7, DIAPH2, GMNN, CSTF2, ANKRD18CP, PRDX4, PRDM14, G3BP1, PSMB1, SNRPN, PSMA3,
UGP2, PBDC1, SEPHS1, IDH1, ZFP42, SUMO1, KLHL4, NDUFAB1, GPC4, SINHCAF, CLDN6, CDC123, TSPAN6, EIF4E, PIN4, NANOGP8, USP44, MRPL13, VBP1, APELA, MRPL15, SNRPF, SLIRP, SLC16A1, AP1S2,
CCNC, MAD2L2, LRRK1, TIMCC, SSBP1, TRIM71, RCHY1, LDHB, CKS2, SNRPG, NPM1, TIMM13, MFAP2, DNMT3L, SGO1, TMEM215, LIN28A, FAM162B, RPS6P12, MRPL39, BCCIP, TIMM23, MEST, HSD17B10, TCL1B,
CYCS, EIF2S3, PSMD11, MT-ND4L, POLR3G, SSB, BEND3, EXOSC5, BEX3, CCNB1, NAE1, PSMD14, RTP1, NOP16, PHC1, WNT8A, NHP2, MRPL58, TERF1, SNRPC, IFITM3, ABRACL, GCSH, NKX1-2, MSH2,
TIMM10, WDHD1, DPPA2, DPPA4, DENR, DNMT3B, CKS1B, VRK1, FABP5, PAICS, CLDN10, DRG1, MAGEB17, WDR77, CYP2S1, ARMCX2, SEMA6A, CNIH4, NDUFA8, PARPBP, MCTS1, NR6A1, ALG1L7P, ZWINT, CRIPTO3,
PRDX3, PSAT1, ERCC6L, FGF13, NUP35, CCDC172, COX7B, SNRPD2, MIS18A, MRPS18C, PEBP1, MRPS9, RAMAC, YWHAE, TAF9B, PDHA1, TIMM8A, ADH5, VSIG10, OSTC, EIF4EBP1, SDHD, DPY30, SP5, KYAT3,
PSMB7, FKBP3, HSPE1, VASH2, MRPL50, HS6ST2, HAND1, LIN28B, RAD51AP1, PSMC2, CCT7, EPHX3, RARB, PHACTR2, SKA3, PSMC6, SRP14, CTNNB1, CTSV, HIGD1A, EXOSC8, TENT5B, HOXB1, EIF3M, ADAMTS19,
CACYBP, PSMA1, APEX1, NOP10, UMPS, MRPS18A, NUDT11, CENPW, ERVMER34-1, UBE2C, NASP, MRPL42, BUB1, ORC3, SNRPEP5, ATP5PB, PDPN, EXOSC3, OIP5, TOMM5, NDUFB6, ATP11C, PRPS1, GSKIP, POU5F1,
C1GALT1C1, FABP5P1, CCNG1, PRDX1, HTR7, GTF3C6, GINS1, XRCC5, TEX30, TIMM17B, LOC102724560, CDY19P, NDUFAF4, SALL3, TIMM21, RAB18, SNRPD1, CCT8, PSMC1P1, CHCHD4, RASL11B, TFAP2C, HSPD1, GGCT, PSMD12,
BCAT1, SUCLA2, TMEM167A, POLR2K, EPHA1, PMF1, FUNDC1, HMGB1, UQCRH, SAAL1, PSMB6, RPF2, TCEAL9, CLN8, COXFA4, MPST, UCHL3, HOXA13, YAE1, APOO, LRRN1, NLN, MOSPD1, DTWD2, HELLS
